ovarian carcinoma
Homo sapiens, Alliance of Genome Resources disease annotations

An ovarian cancer that has material basis in epithelial tissue and is located in the ovary.

Identifier: DOID:4001
Parent terms: is a malignant ovarian surface epithelial-stromal neoplasm; is a carcinoma
Child terms with annotated genes: ovarian serous carcinoma (7); ovarian clear cell carcinoma (1); ovary adenocarcinoma (5)
Evidence codes: IAGP association of genotype and phenotype; IDA direct assay; IEA electronic annotation; IEP expression pattern; IGI genetic interaction; IMP mutant phenotype

Associated genes (46):
- AKT2 (AKT serine/threonine kinase 2): implicated, IAGP PMID:16721043
- AMH (anti-Mullerian hormone): implicated, IDA PMID:16533786
- BMP7 (bone morphogenetic protein 7): marker, IEP PMID:15277215
- CABIN1 (calcineurin binding protein 1): implicated, IAGP PMID:18757082
- CAMK2N1 (calcium/calmodulin dependent protein kinase II inhibitor 1): implicated, IDA PMID:26910918
- CASP6 (caspase 6): implicated, IDA PMID:17283169
- CAV1 (caveolin 1): marker, IEP PMID:11032026
- CCND1 (cyclin D1): implicated, IDA PMID:18025280
- CCNE1 (cyclin E1): marker via orthology, IEA based on Ccne1 (Rno)
- CCNG1 (cyclin G1): implicated, IGI PMID:26872615 | marker, IEP PMID:26872615
- CCR5 (C-C motif chemokine receptor 5): marker, IEP PMID:11948121
- DUSP1 (dual specificity phosphatase 1): marker, IEP PMID:12432554
- EDN1 (endothelin 1): marker, IEP PMID:9973223
- HDAC3 (histone deacetylase 3): marker, IEP PMID:18714364
- HRAS (HRas proto-oncogene, GTPase): implicated via orthology, IEA based on Ras85D (Dme)
- IL13 (interleukin 13): marker, IEP PMID:14984938
- KISS1 (KiSS-1 metastasis suppressor): marker, IEP PMID:18005407
- KLK13 (kallikrein related peptidase 13): marker, IEP PMID:19707197
- KRAS (KRas proto-oncogene, GTPase): implicated via orthology, IEA based on Ras85D (Dme)
- L1CAM (L1 cell adhesion molecule): marker, IEP PMID:13678974 | implicated, IMP PMID:16424028
- LETMD1 (LETM1 domain containing 1): marker, IEP PMID:12879013
- MAP2K1 (mitogen-activated protein kinase kinase 1): marker, IEP PMID:12644821
- MAP2K6 (mitogen-activated protein kinase kinase 6): implicated, IDA PMID:16489030
- MIR23B (microRNA 23b): implicated, IMP PMID:26872615
- MMP13 (matrix metallopeptidase 13): marker, IEP PMID:12974393 | implicated, IAGP PMID:19258954
- MT-CYB (mitochondrially encoded cytochrome b): implicated, IAGP PMID:11507041
- MTUS1 (microtubule associated scaffold protein 1): marker, IEP PMID:16270321
- MUC16 (mucin 16, cell surface associated): marker via orthology, IEA based on Muc16 (Rno)
- NCOA4 (nuclear receptor coactivator 4): marker, IEP PMID:11161850
- NME2 (NME/NM23 nucleoside diphosphate kinase 2): marker, IEP PMID:7907945
- NRAS (NRAS proto-oncogene, GTPase): implicated via orthology, IEA based on Ras85D (Dme)
- PAK1 (p21 (RAC1) activated kinase 1): marker, IEP PMID:17533742
- PRKCA (protein kinase C alpha): marker, IEP PMID:12888898
- PRKCI (protein kinase C iota): marker, IEP PMID:12888898 | implicated via orthology, IEA based on aPKC (Dme)
- PRKCZ (protein kinase C zeta): implicated via orthology, IEA based on aPKC (Dme)
- PTK2 (protein tyrosine kinase 2): marker, IEP PMID:15455382; IEP PMID:10526262
- RHOA (ras homolog family member A): marker, IEP PMID:12808121
- RHOC (ras homolog family member C): marker, IEP PMID:12808121
- SIX1 (SIX homeobox 1): marker, IEP PMID:17409410
- SMAD2 (SMAD family member 2): marker, IEP PMID:14985451
- SOCS1 (suppressor of cytokine signaling 1): implicated, IDA PMID:15361843
- SOCS2 (suppressor of cytokine signaling 2): implicated, IDA PMID:15361843
- STK11 (serine/threonine kinase 11): implicated, IAGP PMID:10429654
- TFF1 (trefoil factor 1): marker, IEP PMID:9066601
- TIMP4 (TIMP metallopeptidase inhibitor 4): marker, IEP PMID:17009974
- VEGFD (vascular endothelial growth factor D): marker, IEP PMID:18343598

Further genes annotated to more specific terms (12):
- PTEN (phosphatase and tensin homolog)
- BSG (basigin (Ok blood group))
- MAP2K4 (mitogen-activated protein kinase kinase 4)
- ARHGEF10L (Rho guanine nucleotide exchange factor 10 like)
- PRAME (PRAME nuclear receptor transcriptional regulator)
- ARID1A (AT-rich interaction domain 1A)
- NCAM1 (neural cell adhesion molecule 1)
- CYP24A1 (cytochrome P450 family 24 subfamily A member 1)
- EHF (ETS homologous factor)
- WT1 (WT1 transcription factor)
- TP53 (tumor protein p53)
- CCND3 (cyclin D3)
